Organism: Arabidopsis thaliana
Source: Gene Ontology annotations
Aspect: cellular component
Evidence codes: IBA biological aspect of ancestor; IDA direct assay; IEA electronic annotation

Genes annotated directly (16):
- AT3G02930 (weak chloroplast movement under blue light protein (DUF827)): part of, IDA PMID:24134884; IBA
- AT5G57410 (Afadin/alpha-actinin-binding protein): part of, IDA PMID:24134884
- IQD29 (IQ-domain 29): part of, IDA PMID:24134884; IBA
- AT3G53320 (mediator of RNA polymerase II transcription subunit-like protein): part of, IDA PMID:24134884
- AT5G16730 (weak chloroplast movement under blue light protein (DUF827)): part of, IDA PMID:24134884; IBA
- AT2G40070 (flocculation FLO11-like protein): part of, IDA PMID:24134884
- IQD28 (IQ-domain 28): part of, IDA PMID:24134884; IBA
- iqd32 (IQ-domain 32): part of, IDA PMID:24134884; IBA
- AT3G09000 (proline-rich family protein): part of, IDA PMID:24134884
- ATN (cyclin family): part of, IDA PMID:17964159; IBA
- AT1G65010 (WEB family protein (DUF827)): part of, IDA PMID:24134884; IBA
- IQD31 (IQ-domain 31): part of, IDA PMID:24134884; IBA
- AT4G15930 (Dynein light chain type 1 family protein): part of, IEA
- AT2G18876 (Afadin/alpha-actinin-binding protein): part of, IDA PMID:24134884
- AT4G27595 (WEB family protein (DUF827)): part of, IDA PMID:24134884; IBA
- AT5G01280 (GPI-anchored protein): part of, IDA PMID:24134884

Genes annotated directly: part of, IBA (4):
AT5G60930 FRA1 IQD30 KICP-02

Further genes annotated to more specific terms (47):
ZWI AT5G08390 MRH2 ATK2 AUG4 AT3G02400 ARK2 PAKRP1 AT1G52245 AUG5 AT5G23430 ATK5 AT1G18550 AT4G14330 AUG6 AT4G14490 AT1G20060 AT5G06670 ARK3 AT2G21380 AUR2 AUG3 AT5G02370 AT4G39050 AT3G49650
ATK3 AT5G20110 AT5G27950 AUR3 AT1G55550 ATK1 AT2G21980 AT5G23910 AT3G16120 AT1G21730 AT1G11160 AUG1 AT3G20150 DWA3 AT4G27360 KINESIN-12B AUG7 AT3G12020 AT5G27550 AT3G63480 AT1G23220 AUR1

GO term: microtubule associated complex
Any multimeric complex connected to a microtubule.
Identifier: GO:0005875
Parent terms: is a protein-containing complex; part of microtubule cytoskeleton
Child terms with annotated genes: kinesin complex (26); katanin complex (4); dynein complex (6); chromosome passenger complex (5); HAUS complex (7)
